Gene list: T55-Gastrocnemius Female 8W
Species: Rattus norvegicus
Database: Enrichr library MoTrPAC 2023
Set type: genes responding to endurance training in rat tissues
Resource: https://motrpac-data.org/

Up-regulated or higher (7):
Akr1b10, Cox7a1, Lgi3, Mast4, mt-Nd1, Myh9, Pak2
